# PD133231

Organism: Homo sapiens
Source: Probes & Drugs

Targets (4):
- HTR2A (5-hydroxytryptamine receptor 2A): cellular pActivity 5.64
- DRD3 (dopamine receptor D3): cellular pActivity 6.62
- DRD4 (dopamine receptor D4): cellular pActivity 5.3
- DRD2 (dopamine receptor D2): cellular pActivity 6.94
